Set: PE(15:0/20:0)
Species: Homo sapiens
Database: Harmonizome dataset HMDB Metabolites of Enzymes
Link: http://www.hmdb.ca/metabolites/HMDB08899
Set type: metabolite
Association: protein-metabolite associations by manual literature curation
Measurement: association by literature curation

Genes (42):
- ABHD4 (abhydrolase domain containing 4, N-acyl phospholipase B)
- ATP10A (ATPase phospholipid transporting 10A (putative))
- ATP10B (ATPase phospholipid transporting 10B (putative))
- ATP10D (ATPase phospholipid transporting 10D (putative))
- ATP11A (ATPase phospholipid transporting 11A)
- ATP11B (ATPase phospholipid transporting 11B (putative))
- ATP11C (ATPase phospholipid transporting 11C (ATP11C blood group))
- ATP8A1 (ATPase phospholipid transporting 8A1)
- ATP8A2 (ATPase phospholipid transporting 8A2)
- ATP8B1 (ATPase phospholipid transporting 8B1)
- ATP8B2 (ATPase phospholipid transporting 8B2)
- ATP8B3 (ATPase phospholipid transporting 8B3)
- ATP8B4 (ATPase phospholipid transporting 8B4 (putative))
- ATP9A (ATPase phospholipid transporting 9A)
- CEPT1 (choline/ethanolamine phosphotransferase 1)
- NAPEPLD (N-acyl phosphatidylethanolamine phospholipase D)
- PEBP1 (phosphatidylethanolamine binding protein 1)
- PEBP4 (phosphatidylethanolamine binding protein 4)
- PEMT (phosphatidylethanolamine N-methyltransferase)
- PISD (phosphatidylserine decarboxylase)
- PLA2G10 (phospholipase A2 group X)
- PLA2G12B (phospholipase A2 group XIIB)
- PLA2G1B (phospholipase A2 group IB)
- PLA2G2D (phospholipase A2 group IID)
- PLA2G2E (phospholipase A2 group IIE)
- PLA2G2F (phospholipase A2 group IIF)
- PLA2G3 (phospholipase A2 group III)
- PLA2G4A (phospholipase A2 group IVA)
- PLA2G4B (phospholipase A2 group IVB)
- PLA2G5 (phospholipase A2 group V)
- PLA2G6 (phospholipase A2 group VI)
- PLD1 (phospholipase D1)
- PLD2 (phospholipase D2)
- PLD3 (phospholipase D family member 3)
- PLD4 (phospholipase D family member 4)
- PLSCR1 (phospholipid scramblase 1)
- PLSCR2 (phospholipid scramblase 2)
- PLSCR3 (phospholipid scramblase 3)
- PLSCR4 (phospholipid scramblase 4)
- PLSCR5 (phospholipid scramblase family member 5)
- PLTP (phospholipid transfer protein)
- SELENOI (selenoprotein I)
